Organism: Homo sapiens
Source: Gene Ontology annotations
Aspect: biological process
Evidence codes: IDA direct assay; IEA electronic annotation; IMP mutant phenotype; ISS sequence or structural similarity; NAS non-traceable author statement

Genes annotated directly (14):
- CHD7 (chromodomain helicase DNA binding protein 7): involved in, IMP PMID:17937444; IEA
- COMP (cartilage oligomeric matrix protein): involved in, IDA PMID:16542502
- CUL1 (cullin 1): involved in, NAS PMID:10471509
- FBXW4 (F-box and WD repeat domain containing 4): involved in, NAS PMID:10471509
- GREM1 (gremlin 1, DAN family BMP antagonist): involved in, IMP PMID:10556075
- LNPK (lunapark, ER junction formation factor): involved in, NAS PMID:12732147
- LRP4 (LDL receptor related protein 4): involved in, IDA PMID:20381006
- MAP3K20 (mitogen-activated protein kinase kinase kinase 20): involved in, IMP PMID:26755636; IEA
- NOG (noggin): involved in, IMP PMID:10080184
- RBX1 (ring-box 1): involved in, NAS PMID:10471509
- RSPO2 (R-spondin 2): involved in, IMP PMID:29769720; IEA
- SALL1 (spalt like transcription factor 1): involved in, IMP PMID:18470945
- SKP1 (S-phase kinase associated protein 1): involved in, NAS PMID:10471509
- SMOC1 (SPARC related modular calcium binding 1): involved in, IMP PMID:21194678

Genes annotated directly: involved in, IEA (9):
FERMT2 TAF10 WNT7A PRICKLE1 VPS54 NPR2 RARG WNT3 GLI3

Genes annotated directly: involved in, ISS; IEA (4):
- DKK1 (dickkopf Wnt signaling pathway inhibitor 1)
- INTU (inturned planar cell polarity protein)
- KREMEN1 (kringle containing transmembrane protein 1)
- KREMEN2 (kringle containing transmembrane protein 2)

Genes annotated directly: involved in, ISS (5):
- IFT122 (intraflagellar transport 122)
- KAT2B (lysine acetyltransferase 2B)
- ZNRF3 (zinc and ring finger 3)
- KAT2A (lysine acetyltransferase 2A)
- GPR161 (G protein-coupled receptor 161)

Complexes and other annotated entities (1):
- SCF E3 ubiquitin ligase complex, FBXW4 variant: involved in, NAS PMID:10471509

Further genes annotated to more specific terms (58):
- CTNNB1 (catenin beta 1)
- TBX3 (T-box transcription factor 3)
- ZNF141 (zinc finger protein 141)
- TBX5 (T-box transcription factor 5)
- OSR1 (odd-skipped related transcription factor 1)
- CIBAR1 (CBY1 interacting BAR domain containing 1)
- CYP26B1 (cytochrome P450 family 26 subfamily B member 1)
- PCSK5 (proprotein convertase subtilisin/kexin type 5)
- WDPCP (WD repeat containing planar cell polarity effector)
- RSPO4 (R-spondin 4)
- PTCH1 (patched 1)
- CACNA1C (calcium voltage-gated channel subunit alpha1 C)
- ITGA6 (integrin subunit alpha 6)
- PITX1 (paired like homeodomain 1)
- CREBBP (CREB binding lysine acetyltransferase)
- IHH (Indian hedgehog signaling molecule)
- HOXA11 (homeobox A11)
- TBX4 (T-box transcription factor 4)
- ZNF219 (zinc finger protein 219)
- ITGB4 (integrin subunit beta 4)
- KRT84 (keratin 84)
- AFF3 (ALF transcription elongation factor 3)
- ZNF358 (zinc finger protein 358)
- MSX1 (msh homeobox 1)
- KDF1 (keratinocyte differentiation factor 1)
- COL3A1 (collagen type III alpha 1 chain)
- TFAP2B (transcription factor AP-2 beta)
- HDAC2 (histone deacetylase 2)
- NIPBL (NIPBL cohesin loading factor)
- ECE1 (endothelin converting enzyme 1)
- TGFB2 (transforming growth factor beta 2)
- PLXNA2 (plexin A2)
- SHH (sonic hedgehog signaling molecule)
- TFAP2A (transcription factor AP-2 alpha)
- SKI (SKI proto-oncogene)
- MYH3 (myosin heavy chain 3)
- COL2A1 (collagen type II alpha 1 chain)
- SMAD4 (SMAD family member 4)
- PITX2 (paired like homeodomain 2)
- ZBTB16 (zinc finger and BTB domain containing 16)
- MBNL1 (muscleblind like splicing regulator 1)
- TBX2 (T-box transcription factor 2)
- SP9 (Sp9 transcription factor)
- BMP4 (bone morphogenetic protein 4)
- NFIA (nuclear factor I A)
- ZIC3 (Zic family zinc finger 3)
- MEGF8 (multiple EGF like domains 8)
- FGFR2 (fibroblast growth factor receptor 2)
- SALL3 (spalt like transcription factor 3)
- IQCE (IQ motif containing E)
- SOX9 (SRY-box transcription factor 9)
- TMEM107 (transmembrane protein 107)
- TWIST1 (twist family bHLH transcription factor 1)
- MUSTN1 (musculoskeletal, embryonic nuclear protein 1)
- OSR2 (odd-skipped related transciption factor 2)
- SCX (scleraxis bHLH transcription factor)
- HDAC1 (histone deacetylase 1)
- SEMA3C (semaphorin 3C)

GO term: limb development
The process whose specific outcome is the progression of a limb over time, from its formation to the mature structure. A limb is an appendage of an animal used for locomotion or grasping. Examples include legs, arms or some types of fin.
Identifier: GO:0060173
Synonyms: paired limb/fin development
Parent terms: is a appendage development
Child terms with annotated genes: limb morphogenesis (63); nail development (6); deltoid tuberosity development (3); limb epidermis development (1)
